CHEK2 (checkpoint kinase 2)
Homo sapiens, KEA3, mentha library

Content: binding partners from mentha

Interacting proteins (141):
AATF, AP1B1, APP, ARHGAP1, ATM, ATR, BAALC, BEX1, BRCA1, BRCA2, BUB3, CCAR2, CCL5, CDC25A, CDC25C, CDH13, CDK11A, CHEK2, CSNK2A1, CSNK2A2, CUL1, CUL4A, CYP17A1, DAPK3, DHX9,
DIRAS3, EEF1D, EEF1G, EFTUD2, EIF3A, ELAVL1, ENO1, FARSA, FBXO22, FKBP4, FOS, FOXK1, FOXK2, FOXM1, GINS2, GNAS, GTF2I, HMGN1, HNRNPAB, HNRNPK, HNRNPU, HOXC6, IL24, ILKAP, ITIH5,
KAT2B, KLK7, KLK9, KPNA2, KPNB1, LATS2, LMNB1, LRATD2, LRRC8A, LYPD3, MAPK1, MAPK3, MCM3, MCM5, MCM7, MDC1, MDM2, MDM4, MSH2, MUS81, MYBBP1A, NBN, NONO, NR4A1, NSD3,
PAICS, PCBP1, PCBP2, PER3, PKM, PLK1, PLK3, PML, POLR2L, PPM1G, PPP2CA, PPP2R1A, PPP2R2B, PPP2R5A, PPP2R5B, PPP2R5C, PPP2R5D, PPP2R5E, PRDM14, PRKDC, PRMT2, PRPF40A, PSMC3IP, PSME3, PUF60,
RAD50, RB1, RBM25, RCHY1, REV3L, RHOBTB2, RNF20, RUVBL1, SF3B1, SF3B2, SF3B3, SFPQ, SIAH2, SIRT1, SLC25A6, SMC1A, SMC2, SMC3, SMC4, SRPK1, SRPK2, ST14, STMN1, STRAP, SYNCRIP,
TARDBP, TEX264, TLR3, TP53, TP53BP1, TP63, TPR, TRIM28, UBE2O, UBR4, UBR5, USP7, VCP, VHL, XRCC1, XRCC5
